PMC7603494-41467 2020 19353 MOESM6 ESM.xlsx-Ch TCF3 Up And Binding Overlapp-Unnamed 6
Homo sapiens, Enrichr library Rummagene signatures

Study: PMC7603494
Set type: gene sets mined from supplementary tables of open-access papers
Resource: https://rummagene.com/

Labelled up (317):
PRELID2, KIF14, MMRN2, ADPRH, CLCNKA, LRRC31, SMTNL1, PLA2G4E, MINDY1, RINL, AFG1L, AK7, ESRRB, PLEKHG1, SMARCD3, TMEM40, GSTA1, SLC11A1, TRPS1, SRGN, DAPP1, AK4P3, MYO1G, RCSD1, GSTA5,
LRRC34, KYAT3, SCML2, MSRB2, SLC29A3, KLF15, FCGR2C, ACP6, PDE9A, NKX6-3, RPP25, CD68, MAGEA9, BBS2, DRC9, MAPT, SFRP1, NR5A2, NAB2, BCAT1, TCF4, JAM2, DAZ2, UBTFL6, APLP1,
LRRIQ4, SERBP1, FAM25G, SLC38A5, MCM3AP, PLEKHA4, ZFP57, NPL, SALL3, PDHA2, MYO1F, SPRY4, TNFSF13, CNPY1, LRRC2, NAPEPLD, MITF, PZP, TULP2, LIFR, MLANA, INO80, FEZ1, TTPA, EFHC2,
TST, ATP12A, ST8SIA6, STMN3, SMC1B, DRAM1, CHRNA9, POLA1, SLC37A1, LIMA1, PRSS35, GTSF1, CCDC169-SOHLH2, TRIM7, INPP5D, AMPD3, CABP1, UBXN2A, DCLK3, EGR1, APOC1, NID2, MAGEA11, KIF20B, NR0B1,
SGK3, PITPNC1, PLA1A, NOTCH4, SLC47A1, EBP, ARMCX5-GPRASP2, CAMK1D, ZHX1, GSTA3, NSG2, TUBB2B, UTY, NAPSA, PURA, VPREB1, IL34, MICAL1, KLK1, ADHFE1, ACAA2, ADAM23, CLCNKB, ZFP28, TNNI3,
HORMAD1, DDX3Y, DAZ4, PDGFRA, SEMA4A, SPATS1, ANKRD33B, MLH3, GPR160, PKHD1, TTC29, LAPTM5, RTKN, SKIC3, TEX14, SULT6B1, RIGI, HAP1, GSTA2, NANOGP1, DAZ3, AS3MT, CALHM5, CMKLR1, TFCP2L1,
NTN1, SLC66A2, CTSH, OOEP, GPX2, SFXN2, AP1S2, TBC1D19, SLC17A9, NCOA1, COXFA4L2, UCP2, PAPOLB, CLSTN3, FETUB, KLB, PPP1R14D, ANGPTL4, ACAP1, KCTD8, RAPGEF3, PRMT8, DLC1, KAT2B, DLGAP3,
AARD, AK4, SLC25A20, TKTL1, SMYD1, PRKCA, GALNT6, CIDEA, SOHLH2, GJB5, SOX17, ECH1, CSAD, DCBLD1, STAT6, MORC1, UBTFL1, SMARCAD1, ILDR1, MRAS, PDCL2, FXR1, EXOC3L1, RPL39L, C8orf44-SGK3,
TRIM63, COBL, LGALS3, CUBN, AOAH, NID1, FAM81A, CDX1, A2M, TPK1, ITPKA, ABCC5, PARVB, SLC47A2, INHBB, SLC6A8, PPM1J, AASS, EGFL6, TRH, MAGEA3, NANOGP8, CDYL2, CNNM2, PTGER2,
RSPH4A, GPRASP2, NXF3, AIRE, TCL1A, CABP4, TRIML1, NANOG, KLF4, FHOD3, SORD, GRSF1, ZYG11A, SLC5A1, FAM25C, ZP3, FKBP6, MYOT, BLNK, ETV4, RYR3, MCF2, RNF17, NT5E, DHTKD1,
FAM25A, AGTPBP1, DAZL, LAMA1, CEACAM20, CATSPERD, GLI2, PFKP, CISD3, MYL11, TLE5, DAZ1, HAL, PAX8, GJC1, MTUS1, ACCSL, ADAP1, FCGR2A, SPIC, PNMA5, MANBA, KLHL10, SLC4A5, SHF,
COX7B2, FUT9, HSF2BP, EPHX2, HSD17B14, AFF1, YES1, ALPL, DDC, DENND2C, DPYS, SNAP91, TFEC, MAGEA10, GPAT2, FZD5, PRSS50, SPN, PRDM14, SLC6A1, TTC39B, CNTNAP2, GPA33, BDH2, MAGEA4,
KLF2, KIT, TBX3, MAGEA8, NFIB, VEGFC, KAT6B, CPT1A, APOM, SLC15A1, CLCA4, TET2, ARHGAP30, MAGEA6, STAT5A, FCGR2B, MAGEA9B
